# proton-transporting ATP synthase complex

Organism: Xenopus laevis
Source: Gene Ontology annotations
Aspect: cellular component
Evidence codes: IEA electronic annotation; ISS sequence or structural similarity

A proton-transporting two-sector ATPase complex that catalyzes the phosphorylation of ADP to ATP during oxidative phosphorylation. The complex comprises a membrane sector (F0) that carries out proton transport and a cytoplasmic compartment sector (F1) that catalyzes ATP synthesis by a rotational mechanism; the extramembrane sector (containing 3 a and 3 b subunits) is connected via the d-subunit to the membrane sector by several smaller subunits. Within this complex, the g and e subunits and the 9-12 c subunits rotate by consecutive 120 degree angles and perform parts of ATP synthesis. This movement is driven by the hydrogen ion electrochemical potential gradient.

Genes annotated directly (1):
- atp5f1a.L (ATP synthase F1 subunit alpha L homeolog): part of, IEA; ISS

Genes annotated directly: part of, IEA (18):
atp5f1a.S, atp5f1b.L, atp5f1b.S, atp5f1c.L, atp5f1c.S, atp5f1d.L, atp5f1d.S, atp5mc2.L, atp5mc2.S, atp5mc3.L, atp5mc3.S, atp5mg.L, atp5pd.L, atp5pd.S, atp5pf.L, atp5pf.S, atp5po.L, atp5po.S

Identifier: GO:0045259
Synonyms: F1-F0 complex; hydrogen-translocating F-type ATPase complex; hydrogen-transporting ATP synthase complex
Parent terms: is a proton-transporting two-sector ATPase complex; is a cation channel complex; is a respiratory chain complex; is a catalytic complex
